Organism: Homo sapiens
Source: Harmonizome dataset Pathway Commons Protein-Protein Interactions
Set type: interacting protein
Association: protein-protein associations from low-throughput or high-throughput protein-protein interaction data
Measurement: association by data aggregation

Genes (33):
- A2M (alpha-2-macroglobulin)
- CBL (Cbl proto-oncogene)
- CD53 (CD53 molecule)
- ETS1 (ETS proto-oncogene 1, transcription factor)
- ETS2 (ETS proto-oncogene 2, transcription factor)
- IL12A (interleukin 12A)
- IL12B (interleukin 12B)
- IL12RB1 (interleukin 12 receptor subunit beta 1)
- IL12RB2 (interleukin 12 receptor subunit beta 2)
- IL13 (interleukin 13)
- IL13RA1 (interleukin 13 receptor subunit alpha 1)
- IL13RA2 (interleukin 13 receptor subunit alpha 2)
- IL2RG (interleukin 2 receptor subunit gamma)
- IL4R (interleukin 4 receptor)
- IRS1 (insulin receptor substrate 1)
- IRS2 (insulin receptor substrate 2)
- JAK2 (Janus kinase 2)
- JAK3 (Janus kinase 3)
- MAPK14 (mitogen-activated protein kinase 14)
- PIK3CA (phosphatidylinositol-4,5-bisphosphate 3-kinase catalytic subunit alpha)
- PIK3CB (phosphatidylinositol-4,5-bisphosphate 3-kinase catalytic subunit beta)
- PIK3CD (phosphatidylinositol-4,5-bisphosphate 3-kinase catalytic subunit delta)
- PIK3R1 (phosphoinositide-3-kinase regulatory subunit 1)
- SHC1 (SHC adaptor protein 1)
- SLA2 (Src like adaptor 2)
- SOCS1 (suppressor of cytokine signaling 1)
- SOCS5 (suppressor of cytokine signaling 5)
- SOS1 (SOS Ras/Rac guanine nucleotide exchange factor 1)
- SOS2 (SOS Ras/Rho guanine nucleotide exchange factor 2)
- STAT5A (signal transducer and activator of transcription 5A)
- STAT5B (signal transducer and activator of transcription 5B)
- STAT6 (signal transducer and activator of transcription 6)
- TYK2 (tyrosine kinase 2)

Gene set: IL4
interleukin 4. The protein encoded by this gene is a pleiotropic cytokine produced by activated T cells. This cytokine is a ligand for interleukin 4 receptor. The interleukin 4 receptor also binds to IL13, which may contribute to many overlapping functions of this cytokine and IL13. STAT6, a signal transducer and activator of transcription, has been shown to play a central role in mediating the immune regulatory signal of this cytokine. This gene, IL3, IL5, IL13, and CSF2 form a cytokine gene cluster on chromosome 5q, with this gene particularly close to IL13. This gene, IL13 and IL5 are found to be regulated coordinately by several long-range regulatory elements in an over 120 kilobase range on the chromosome. Two alternatively spliced transcript variants of this gene encoding distinct isoforms have been reported. [provided by RefSeq, Jul 2008] (NCBI Entrez Gene Database, 3565)
Link: http://www.ncbi.nlm.nih.gov/gene/3565
